# GOCC_CENTRIOLAR_SATELLITE

Organism: Homo sapiens
Source: MSigDB 2026.2.Hs, GO cellular component

centriolar satellite

Members (82):
- PATJ (PATJ crumbs cell polarity complex component)
- TPGS1 (tubulin polyglutamylase complex subunit 1)
- CEP72 (centrosomal protein 72)
- WDR90 (WD repeat domain 90)
- CFAP263 (cilia and flagella associated protein 263)
- WDR62 (WD repeat domain 62)
- WRAP73 (WD repeat containing, antisense to TP73)
- MICALL1 (MICAL like 1)
- TBC1D31 (TBC1 domain family member 31)
- CCDC57 (coiled-coil domain containing 57)
- IFT74 (intraflagellar transport 74)
- ZMYND10 (zinc finger MYND-type containing 10)
- RASSF7 (Ras association domain family member 7)
- DZIP1 (DAZ interacting zinc finger protein 1)
- LRRC49 (leucine rich repeat containing 49)
- KRT18 (keratin 18)
- KNSTRN (kinetochore localized astrin (SPAG5) binding protein)
- CSTPP1 (centriolar satellite-associated tubulin polyglutamylase complex regulator 1)
- CEP20 (centrosomal protein 20)
- TACC3 (transforming acidic coiled-coil containing protein 3)
- TRAPPC14 (trafficking protein particle complex subunit 14)
- OFD1 (OFD1 centriole and centriolar satellite protein)
- CCDC112 (coiled-coil domain containing 112)
- BBS5 (Bardet-Biedl syndrome 5)
- C2CD3 (C2 domain containing 3 centriole elongation regulator)
- TMEM63A (transmembrane protein 63A)
- BBS1 (Bardet-Biedl syndrome 1)
- ODF2L (outer dense fiber of sperm tails 2 like)
- BBS7 (Bardet-Biedl syndrome 7)
- SPAG5 (sperm associated antigen 5)
- CEP68 (centrosomal protein 68)
- ALDOB (aldolase, fructose-bisphosphate B)
- PTPN20 (protein tyrosine phosphatase non-receptor type 20)
- CEP63 (centrosomal protein 63)
- CCDC18 (coiled-coil domain containing 18)
- CYLD (CYLD lysine 63 deubiquitinase)
- PCM1 (pericentriolar material 1)
- SDCCAG8 (SHH signaling and ciliogenesis regulator SDCCAG8)
- CENPU (centromere protein U)
- CCDC15 (coiled-coil domain containing 15)
- TUBG2 (tubulin gamma 2)
- TEX9 (testis expressed 9)
- NR0B1 (nuclear receptor subfamily 0 group B member 1)
- PRKCQ (protein kinase C theta)
- PCNT (pericentrin)
- BBS2 (Bardet-Biedl syndrome 2)
- PLK1 (polo like kinase 1)
- HOOK3 (hook microtubule tethering protein 3)
- CFAP53 (cilia and flagella associated protein 53)
- SAXO6 (stabilizer of axonemal microtubules 6)
- CEP131 (centrosomal protein 131)
- PIK3R5 (phosphoinositide-3-kinase regulatory subunit 5)
- CCDC14 (coiled-coil domain containing 14)
- BBS9 (Bardet-Biedl syndrome 9)
- MAP3K11 (mitogen-activated protein kinase kinase kinase 11)
- NEK1 (NIMA related kinase 1)
- CCDC66 (coiled-coil domain containing 66)
- TLN1 (talin 1)
- PARD6A (par-6 family cell polarity regulator alpha)
- RAB11A (RAB11A, member RAS oncogene family)
- FLOT1 (flotillin 1)
- MIB1 (MIB E3 ubiquitin protein ligase 1)
- KATNA1 (katanin catalytic subunit A1)
- KIRREL2 (kirre like nephrin family adhesion molecule 2)
- CCDC61 (coiled-coil domain containing 61)
- SPAG9 (sperm associated antigen 9)
- PIBF1 (progesterone immunomodulatory binding factor 1)
- TTC8 (tetratricopeptide repeat domain 8)
- PJA2 (praja ring finger ubiquitin ligase 2)
- BBS4 (Bardet-Biedl syndrome 4)
- PAX2 (paired box 2)
- TRAT1 (T cell receptor associated transmembrane adaptor 1)
- EXOC7 (exocyst complex component 7)
- FNIP2 (folliculin interacting protein 2)
- KIAA0753 (KIAA0753)
- NEK6 (NIMA related kinase 6)
- MCRS1 (microspherule protein 1)
- CCDC13 (coiled-coil domain containing 13)
- TPGS2 (tubulin polyglutamylase complex subunit 2)
- CEP290 (centrosomal protein 290)
- SSX2IP (SSX family member 2 interacting protein)
- FAM184A (family with sequence similarity 184 member A)

Exact source: GO:0034451
